NONHSAG015092
Homo sapiens, miEAA, NPInter mature

microRNAs (17):
hsa-miR-130a-3p hsa-miR-3666 hsa-miR-454-3p hsa-miR-301a-3p hsa-miR-196b-3p hsa-miR-199a-5p hsa-miR-19b-1-5p hsa-miR-130b-3p hsa-miR-301b-3p hsa-miR-3129-5p hsa-miR-4295 hsa-miR-199b-5p hsa-miR-30e-3p hsa-miR-379-3p hsa-miR-3529-5p hsa-miR-30d-3p hsa-miR-30b-3p
